Organism: Arabidopsis thaliana
Source: Gene Ontology annotations (part 3 of 3)
Aspect: molecular function
Evidence codes: IBA biological aspect of ancestor; IDA direct assay; IEA electronic annotation; IMP mutant phenotype; IPI physical interaction; ISS sequence or structural similarity

Genes annotated directly, continued:
- NAC046: enables, IPI with IRX9 PMID:25533953; IPI with ACD1, NYE1, NOL PMID:27021284; IBA
- NAC047: enables, IPI with BCAT3 PMID:25352272; IPI with BCAT3 PMID:25533953; IPI with BZIP60 PMID:27923776; IPI with NIR1, BEL1 PMID:30356219; 1 more
- NAC048: enables, IPI with IRX6 PMID:25533953
- NAC050: enables, IDA PMID:25578968; IBA
- NAC052: enables, IDA PMID:25578968; IBA
- NAC053: enables, IPI with AT2G25450 PMID:25352272; IPI with AT2G25450, IRX6 PMID:25533953; IPI with NAC3, MYB41, TGA10 PMID:27923776; IPI with NRT1.1, AGL44, MSS1 PMID:30356219; 1 more
- NAC058: enables, IPI with CYP98A3, IRX6, GH9A1 PMID:25533953; IBA
- NAC062: enables, IPI with SHN3 PMID:27923776; IBA; IEA
- NAC066: enables, IPI with IRX1, CESA4, GH9A1 PMID:25533953; IBA
- NAC073: enables, IPI with AT1G64620 PMID:22037706; IPI with AT3G43430 PMID:22037706; IPI with BCAT3, IPMI1 PMID:25352272; IPI with RIC2, KNAT7, CYP98A3, BCAT3 PMID:25533953; 6 more
- NAC075: enables, IPI with AT3G43430 PMID:21245844; IPI with AT3G43430 PMID:22037706; IPI with REV PMID:22037706; IPI with REV PMID:25533953; 4 more
- NAC076 (NAC domain containing protein 76): enables, IPI with CYP83B1 PMID:25352272; IPI with CYP83B1 PMID:25533953; IPI with PPC3 PMID:30356219; IBA
- NAC080: enables, IPI with AT1G05710, AT2G31730 PMID:27923776; IBA
- NAC082: enables, IPI with RHL41 PMID:27923776; IPI with ALAAT2 PMID:30356219; IBA
- NAC084: enables, IPI with PHB PMID:22037706; IPI with REV PMID:22037706; IBA
- NAC089: enables, IPI with IRX12 PMID:25533953; IPI with ELF3, AMT2 PMID:30356219; IBA
- NAC097 (NAC domain containing protein 97): enables, IPI with GDH2 PMID:30356219; IBA
- NAC099: enables, IDA PMID:33908063; IBA; IEA
- NAC101: enables, IPI with MDH PMID:30356219; IBA
- NAC102: enables, IPI with PHV PMID:22037706; IPI with VND7 PMID:22037706; IPI with PHB PMID:22037706; IPI with SHR PMID:22037706; 11 more
- NAC103: enables, IPI with IRX6 PMID:25533953; IBA
- NAC105: enables, IPI with IRX1, AT4G28370 PMID:25533953; IBA
- NAC13 (NAC domain protein 13): enables, IPI with ALAAT2 PMID:30356219; IBA; IEA
- NAC2: enables, IPI with REV PMID:22037706; IPI with REV PMID:31806676; IBA
- NAC3: enables, IPI with PHB PMID:31806676; IBA
- NAC6: enables, IPI with IRX12, IRX1, IRX14, IRX3 PMID:25533953; IPI with AFB2 PMID:30356219; IBA
- NAM: enables, IPI with VND7 PMID:22037706; IPI with REV PMID:22037706; IPI with AT4G35160 PMID:25352272; IPI with AT4G35160 PMID:25533953; 2 more
- NAP: enables, IPI with BEL1 PMID:30356219; IPI with REV PMID:31806676; IBA
- NF-YA1: enables, IPI with ELF3 PMID:30356219
- NF-YA5: enables, IPI with MEA PMID:27650334
- NF-YB1: enables, IPI with FMO GS-OX2, SUR1 PMID:25352272; IPI with FMO GS-OX2, SUR1 PMID:25533953
- NF-YB10 (nuclear factor Y, subunit B10): enables, IPI with SOT17, FMO GS-OX4, AT2G31790, IPMI1 PMID:25352272; IPI with SOT17, GUT2, FMO GS-OX4, C4H PMID:25533953; IPI with SUC2, NIA1, CNX2, mMDH2 PMID:30356219; IPI with IAA12, GSK1, LBD4, IAA29 PMID:31806676
- NF-YB12: enables, IPI with PHV PMID:25533953; IPI with PHV, LBD4 PMID:31806676
- NF-YB13: enables, IPI with DREB26, CIPK23, BBX16, ELF3 PMID:30356219; IPI with WOL, SKdZeta, ERL2 PMID:31806676; IBA
- NF-YB2: enables, IPI with PHB, REV PMID:25533953; IPI with PHB, REV PMID:31806676
- NF-YC10: enables, IPI with GDH2 PMID:30356219; IBA
- NF-YC11: enables, IPI with FIS2 PMID:27650334; IPI with WOX14 PMID:31806676
- NF-YC2: enables, IPI with AMT2 PMID:30356219
- NF-YC3: enables, IPI with CLF PMID:27650334; IPI with ELF3 PMID:30356219
- NF-YC6: enables, IPI with IRX14 PMID:25533953
- NF-YC9: enables, IPI with 4CL1 PMID:25533953
- NFD1: enables, IPI with CYP83B1 PMID:25352272; IPI with CYP83B1 PMID:25533953
- NLP7: enables, IPI with NLA, TOPP3, NIR1, TOPP1 PMID:30356219; IPI with WOX14, LBD4 PMID:31806676; IEA
- NTL8: enables, IPI with SUR1, BAT5, MYB76 PMID:25352272; IPI with SUR1, BAT5, MYB76 PMID:25533953; IPI with ELF3, GDH2, AIL5 PMID:30356219; IBA
- NTL9: enables, IDA PMID:22826500; IBA; IEA
- NUC: enables, IPI with CLF, FIE PMID:27650334; IPI with AT1G64530, NAC032, ELF3, CNX2 PMID:30356219; IPI with LBD4, PHB, REV PMID:31806676
- OBF5: enables, IPI with SOT17, SUR1, IPMI1, MYB76 PMID:25352272; IPI with SOT17, VND7, SUR1, CYP98A3 PMID:25533953; IPI with SHY2, BZIP60, AT1G58220, NAP PMID:27923776; IPI with NLA, AFB3, AT1G64530, GSR2 PMID:30356219; 2 more
- OBP1: enables, IPI with PHB PMID:22037706; IPI with REV PMID:22037706; IPI with PFT1, GDH2 PMID:30356219; IPI with PHV, PHB, REV PMID:31806676; 1 more
- OBP2: enables, IPI with MIR399b PMID:21245844; IPI with PHV PMID:22037706; IPI with PHB PMID:22037706; IPI with REV PMID:22037706; 2 more
- OBP3: enables, IPI with HB52 PMID:21245844; IPI with PHV PMID:22037706; IPI with PHB PMID:22037706; IPI with REV PMID:22037706; 6 more
- OBP4: enables, IPI with PHB PMID:22037706; IPI with 4CL1, PHB, CYP98A3, HCT PMID:25533953; IPI with AT3G23690, KNAT5 PMID:27923776; IPI with CNX2, NLP7, GDH2, G6PD2 PMID:30356219; 2 more
- ORA47: enables, IPI with IRX12, IRX1, AT4G28370, IRX14 PMID:25533953; IBA
- PAN: enables, IPI with BEL1 PMID:30356219; IEA
- PAP2: enables, IPI with AFB3, NIA1, AGL44, ELF3 PMID:30356219; IBA
- PAT1: enables, IPI with 4CL1, HCT PMID:25533953; IPI with AT4G28650 PMID:31806676
- PDF2: enables, IPI with IRX12, IRX14, CESA4 PMID:25533953; IBA
- PHV: enables, IPI with 4CL1, C4H, NAC083, REV PMID:25533953; IPI with MYB86 PMID:27923776; IPI with ARF6, AFB2, GDH2, UPM1 PMID:30356219; IPI with LBD4, TMO6, REV PMID:31806676; 1 more
- PI: enables, IPI with IRX14 PMID:25533953
- PIF3: enables, IPI with ERF3, ZML2, SCR, MYB11 PMID:27923776; IPI with AT3G01015 PMID:28174592; IPI with AT3G01015 PMID:29167353; IBA
- PLIM2b: enables, IPI with GH9A1 PMID:25533953
- PLT1: enables, IPI with IRX12, AT4G28370, IRX6, CESA4 PMID:25533953; IBA
- PRMT3: enables, IPI with REV PMID:25533953; IPI with REV PMID:31806676
- PTL (Duplicated homeodomain-like superfamily protein): enables, IPI with IRX12 PMID:25533953
- PUCHI (Integrase-type DNA-binding superfamily protein): enables, IPI with KNAT7 PMID:22037706; IPI with VND7 PMID:22037706; IPI with MYB29 PMID:25352272; IPI with MYB29 PMID:25533953; 1 more
- RAP2.10: enables, IPI with IRX12, IRX3, GH9A1 PMID:25533953; IPI with TOPP1, CNX2, RFNR1 PMID:30356219; IBA
- RAP2.12 (uncharacterized protein): enables, IPI with SOT17, FMO GS-OX2, BCAT3, CYP83B1 PMID:25352272; IPI with SOT17, FMO GS-OX2, VND7, PHB PMID:25533953; IPI with ALAAT2, MDH, GDH2 PMID:30356219; IPI with AT1G68810, PHB PMID:31806676; 1 more
- RAP2.2: enables, IPI with PHB PMID:25533953; IPI with PHB PMID:31806676; IBA
- RAP2.4: enables, IPI with IRX12, CCoAOMT1, IRX14, IRX6 PMID:25533953; IPI with CNX2 PMID:30356219
- Rap2.6L: enables, IPI with FMO GS-OX2, FMO GS-OX1, AT2G25450, BCAT3 PMID:25352272; IPI with FMO GS-OX2, FMO GS-OX1, AT2G25450, BCAT3 PMID:25533953; IPI with FIE, MSI1 PMID:27650334; IPI with SHY2, MYB93, ERF3, AT1G58220 PMID:27923776; 3 more
- RAV1: enables, IPI with NLA, MDH PMID:30356219; IPI with IAA12 PMID:31806676; IBA; IEA
- RAV2 (uncharacterized protein): enables, IPI with CYP79F1, FMO GS-OX2, FMO GS-OX4 PMID:25352272; IPI with CYP79F1, FMO GS-OX2, FMO GS-OX4 PMID:25533953; IPI with FIE PMID:27650334; IPI with NAP PMID:27923776; 4 more
- RD26: enables, IPI with BCAT3 PMID:25352272; IPI with BCAT3 PMID:25533953; IPI with CLF PMID:27650334; IPI with ACS8 PMID:30356219; 1 more
- REV: enables, IPI with MIR399b PMID:21245844; IPI with IPMI1, MYB28 PMID:25352272; IPI with PAL4, IPMI1, MYB28 PMID:25533953; IPI with CLF PMID:27650334; 1 more
- RGA1: enables, IPI with PHB PMID:22037706; IPI with SOT17, AT4G35160 PMID:25352272; IPI with SOT17, PHB, CYP98A3, AT4G35160 PMID:25533953; IPI with PHB PMID:31806676
- RHA1: enables, IPI with GDH2 PMID:30356219
- RHA2B: enables, IPI with IRX14, IRX6, IRX3 PMID:25533953
- RHL41 (C2H2-type zinc finger family protein): enables, IPI with CYP83A1 PMID:25352272; IPI with CYP83A1 PMID:25533953; IPI with GDH2 PMID:30356219; IPI with BHLH32 PMID:31806676
- RLT2: enables, IPI with BZO1 PMID:25352272; IPI with BZO1 PMID:25533953; IPI with IAA12 PMID:31806676; IBA
- RMR1 (receptor homology region transmembrane domain ring H2 motif protein 1): enables, IPI with IRX3 PMID:25533953
- RR1: enables, IPI with AT1G68810, BHLH32 PMID:31806676
- RR18: enables, IPI with REV PMID:31806676
- RR20: enables, IPI with LBD4, REV PMID:31806676
- RRTF1: enables, IPI with CCoAOMT1 PMID:25533953
- SCL1: enables, IPI with IRX9, IRX12, IRX14 PMID:25533953
- SCL14: enables, IPI with MSI1 PMID:27650334
- SCRM2: enables, IPI with IAA14 PMID:30356219
- SHI: enables, IPI with PHB PMID:31806676
- SHL1: enables, IDA PMID:25281686; IBA; IEA
- SHP1: enables, IPI with CLF PMID:27650334
- SHP2: enables, IPI with GDH2 PMID:30356219
- SHR: enables, IPI with CYP98A3, IRX6, IRX3 PMID:25533953
- SHY2: enables, IPI with ZFP4 PMID:21245844; IPI with TOPP2 PMID:30356219; IBA
- SIGC: enables, IPI with GH9A1 PMID:25533953; IBA
- SMZ: enables, IPI with MP PMID:31806676; IBA
- SNI1: enables, IDA PMID:21320694; IDA PMID:22826500; IBA
- SOG1: enables, IPI with BCAT3 PMID:25352272; IPI with BCAT3 PMID:25533953; IPI with PHB PMID:31806676; IBA
- SOL1: enables, IPI with REV PMID:22037706; IPI with PHV, PHB PMID:25533953; IPI with IAA14, GDH2 PMID:30356219; IPI with PHV, PHB PMID:31806676; 1 more
- SPL13B: enables, IPI with ARF8 PMID:30356219; IPI with PHB PMID:31806676; IBA
- SPL2: enables, IPI with PHB PMID:22037706; IPI with MYB28 PMID:25352272; IPI with PHB, MYB28 PMID:25533953; IPI with MEA PMID:27650334; 3 more
- SPL4: enables, IPI with PHV, REV PMID:31806676; IBA
- SPL7 (squamosa promoter binding protein-like 7): enables, IPI with FMO GS-OX4 PMID:25352272; IPI with FMO GS-OX4 PMID:25533953; IPI with ETC1, AT1G09250, AT5G25490, AT5G52660 PMID:27923776; IBA
- SPT: enables, IPI with AT3G46600 PMID:27923776; IPI with BHLH32 PMID:31806676; IBA
- SSN2: enables, IDA PMID:21320694
- STZ: enables, IPI with AT2G31790 PMID:25352272; IPI with AT2G31790 PMID:25533953; IPI with WRKY40, ERF71 PMID:27923776; IPI with AFB2 PMID:30356219; 2 more
- SUF4: enables, IPI with CYP98A3, GH9A1 PMID:25533953; IPI with MEA PMID:27650334; IPI with AFB2 PMID:30356219
- TCP14: enables, IPI with CCoAOMT1 PMID:25533953; IPI with mMDH2 PMID:30356219; IDA PMID:31604812; IPI with LBD4 PMID:31806676
- TCP15: enables, IPI with IRX1 PMID:25533953
- TCP16: enables, IPI with IRX1, GH9A1 PMID:25533953
- TCP20: enables, IPI with GXM3, VND7, IRX6 PMID:25533953; IPI with LBD4 PMID:31806676
- TCP8: enables, IPI with MIR166a PMID:21245844; IPI with AT4G28370 PMID:25533953; IPI with AFB3 PMID:30356219; IPI with LBD4 PMID:31806676
- TCP9: enables, IPI with NIA1 PMID:30356219; IPI with LBD4 PMID:31806676
- TCX2: enables, IPI with CYP83B1 PMID:25352272; IPI with CYP83B1, REV, AT5G60720, NAC101 PMID:25533953; IPI with FIE PMID:27650334; IPI with CIPK8 PMID:30356219; 2 more
- TEM1: enables, IPI with MDH PMID:30356219; IBA; IEA
- TGA1: enables, IPI with REV PMID:22037706; IPI with PHV, PHB, IRX9, IRX1 PMID:25533953; IPI with AT1G64530, GDH2 PMID:30356219; IPI with PHV, LBD4, SKdZeta, PHB PMID:31806676; 1 more
- TGA10: enables, IPI with IRX12 PMID:25533953; IEA
- TGA3: enables, IPI with BZO1 PMID:25352272; IPI with BZO1 PMID:25533953; IPI with AMT2 PMID:30356219; IEA
- TGA4: enables, IPI with AOP3 PMID:25352272; IPI with AOP3, IRX1, GH9A1 PMID:25533953; IEA
- TGA6: enables, IPI with GH9A1 PMID:25533953; IEA
- TGA7: enables, IPI with AOP2 PMID:25352272; IPI with AOP2 PMID:25533953; IEA
- TGA9 (bZIP transcription factor family protein): enables, IPI with SOT17, MAM1, IMS2 PMID:25352272; IPI with SOT17, MAM1, IMS2 PMID:25533953; IEA
- TIP: enables, IPI with AT3G43430 PMID:22037706; IBA; IEA
- TLP1: enables, IPI with FIS2 PMID:27650334; IPI with GDH2 PMID:30356219; IPI with TMO6 PMID:31806676
- TLP2: enables, IPI with GDH2 PMID:30356219
- TLP3: enables, IPI with VND7 PMID:25533953; IPI with AMT2, PGI1, GDH2 PMID:30356219; IPI with AT1G68810 PMID:31806676
- TLP6: enables, IPI with C4H PMID:25533953; IPI with ACS11, GDH2 PMID:30356219; IPI with AT1G68810 PMID:31806676
- TLP7: enables, IPI with REV PMID:22037706; IPI with IRX9, HCT PMID:25533953
- TLP9: enables, IPI with FIE PMID:27650334
- TMO6: enables, IPI with MIR399b PMID:21245844; IPI with REV PMID:22037706; IPI with PHV, 4CL1, PHB, CYP98A3 PMID:25533953; IPI with PHV, LBD4, LBD4, PHB PMID:31806676; 1 more
- tny: enables, IPI with CESA1 PMID:30287954; IPI with XERICO PMID:30356219; IPI with PHV PMID:31806676; IBA
- TOE2: enables, IPI with REV PMID:25533953; IPI with REV PMID:31806676; IBA
- TOR: enables, IDA PMID:21266656
- TRB1: enables, IPI with IPMI1 PMID:25352272; IPI with IPMI1 PMID:25533953
- TRB2: enables, IPI with GDH2 PMID:30356219
- TRFL3: enables, IPI with IRX6 PMID:25533953; IBA
- TRY: enables, IPI with IRX14 PMID:25533953; IBA
- TSO1: enables, IPI with KNAT7, PHB, REV PMID:25533953; IBA
- TT8: enables, IDA PMID:24722549; IPI with LEC1 PMID:24722549; IBA
- UPB1: enables, IPI with GDH2 PMID:30356219; IBA
- VIP1: enables, IPI with AT2G31790 PMID:25352272; IPI with AT2G31790 PMID:25533953; IPI with DREB26, NRT1:2, PGM, AT2G41225 PMID:30356219; IPI with AT1G68810 PMID:31806676; 2 more
- VND1: enables, IPI with HB52 PMID:21245844; IPI with MYB28 PMID:25352272; IPI with MYB28 PMID:25533953; IPI with FIS2 PMID:27650334; 1 more
- VND7: enables, IPI with MIR393a PMID:21245844; IPI with PHB PMID:22037706; IPI with ZFP3 PMID:22037706; IPI with REV PMID:22037706; 3 more
- VRN1: enables, IPI with FMO GS-OX2, AOP2 PMID:25352272; IPI with FMO GS-OX2, AOP2 PMID:25533953; IBA
- WOX13: enables, IPI with FIE PMID:27650334; IPI with ALAAT2, CNX2, CIPK8, ASN2 PMID:30356219
- WOX14: enables, IPI with REV PMID:22037706; IPI with CYP79F1, FMO GS-OX2, FMO GS-OX4, SUR1 PMID:25352272; IPI with CYP79F1, FMO GS-OX2, FMO GS-OX4, SUR1 PMID:25533953; IPI with TOPP3, GSR2, ALAAT2, ELF3 PMID:30356219; 1 more
- WRI4: enables, IDA PMID:27337244; IBA
- WRKY11: enables, IPI with CYP83B1 PMID:25352272; IPI with CYP83B1 PMID:25533953; IPI with FIE PMID:27650334; IPI with SHY2, AT1G22810, BZIP60, WRKY40 PMID:27923776; 2 more
- WRKY15: enables, IPI with CYP83B1 PMID:25352272; IPI with PHB, CYP83B1, CCoAOMT1 PMID:25533953; IPI with AT1G22810, WRKY40 PMID:27923776; IPI with ALAAT2, AGL44, AFB2, NAXT1 PMID:30356219; 2 more
- WRKY17: enables, IPI with IPMI1, MYB28 PMID:25352272; IPI with IPMI1, MYB28 PMID:25533953; IPI with AT1G22810, BZIP60, ERF53, AT2G28710 PMID:27923776; IPI with AGL44, NAXT1, ARF8 PMID:30356219; 2 more
- WRKY2: enables, IPI with MSI1 PMID:27650334; IBA
- WRKY20: enables, IPI with AT2G31790, CYP83B1 PMID:25352272; IPI with GUT2, AT2G31790, CYP83B1 PMID:25533953; IPI with BZIP60 PMID:27923776; IBA
- WRKY21: enables, IPI with AT2G31790, IPMI1, CYP83B1 PMID:25352272; IPI with AT2G31790, IPMI1, CYP83B1 PMID:25533953; IPI with WRKY40 PMID:27923776; IPI with ALAAT2 PMID:30356219; 1 more
- WRKY22 (WRKY family transcription factor): enables, IPI with NRT1.1, ARF6, GSR2, ALAAT2 PMID:30356219; IBA
- WRKY23: enables, IPI with GAI, IAA5, WRKY60, AT5G52660 PMID:27923776; IPI with PHB PMID:31806676; IBA
- WRKY3 (WRKY DNA-binding protein 3): enables, IPI with IRX9 PMID:25533953; IBA
- WRKY33: enables, IPI with CYP83B1 PMID:25352272; IPI with CYP83B1 PMID:25533953; IPI with AT2G28710 PMID:27923776; IPI with ALAAT2, ARF8 PMID:30356219; 1 more
- WRKY34 (WRKY DNA-binding protein 34): enables, IPI with IRX14 PMID:25533953; IBA
- WRKY38: enables, IPI with PHB PMID:25533953; IPI with RHL41 PMID:27923776; IPI with DREB26, BBX16, CCA1 PMID:30356219; IPI with PHB PMID:31806676; 1 more
- WRKY4: enables, IPI with PHB PMID:22037706; IPI with REV PMID:22037706; IDA PMID:22219184; IPI with AT2G31790, BCAT3, CYP83B1 PMID:25352272; 5 more
- WRKY40: enables, IPI with AFB2 PMID:30356219; IBA
- WRKY42: enables, IDA PMID:32634860; IBA
- WRKY45: enables, IPI with PHB PMID:22037706; IPI with SUR1, AT2G25450, BCAT4 PMID:25352272; IPI with SUR1, AT2G25450, BCAT4 PMID:25533953; IPI with ALAAT2, AFB2, MDH PMID:30356219; 2 more
- WRKY46: enables, IPI with BHLH32 PMID:22037706; IPI with AT4G28370 PMID:25533953; IPI with BHLH32 PMID:31806676; IBA
- WRKY48 (WRKY DNA-binding protein 48): enables, IPI with ALAAT2 PMID:30356219; IBA
- WRKY49: enables, IPI with IRX9 PMID:25533953; IBA
- WRKY55: enables, IPI with XERICO PMID:30356219; IBA
- WRKY57: enables, IPI with GSTF11 PMID:25352272; IPI with GSTF11 PMID:25533953; IPI with IAA5, ZFHD1 PMID:27923776; IPI with ALAAT2, XERICO, CNX2, GDH2 PMID:30356219; 2 more
- WRKY6: enables, IDA PMID:19934380; IPI with GH9A1 PMID:25533953; IBA
- WRKY65: enables, IPI with ALAAT2 PMID:30356219; IBA
- WRKY69: enables, IPI with MYB28 PMID:25352272; IPI with MYB28 PMID:25533953; IPI with TOPP3, ALAAT2 PMID:30356219; IBA
- WRKY7: enables, IPI with AFB2 PMID:30356219; IBA
- WRKY70: enables, IPI with ARF18 PMID:30356219; IBA
- WRKY75: enables, IPI with NAXT1 PMID:30356219; IBA
- WUS: enables, IPI with PHV, LBD4, REV PMID:31806676; IBA
- YAB2: enables, IPI with PHV, PHB, REV PMID:31806676; IEA
- YAB3: enables, IPI with PHV, REV PMID:31806676; IEA
- YAB5: enables, IPI with PHV, REV PMID:31806676
- ZAP1: enables, IPI with CYP83B1 PMID:25352272; IPI with CYP83B1 PMID:25533953; IPI with CNX2, ARF8, ACS5 PMID:30356219; IPI with IAA12 PMID:31806676; 1 more
- ZAT11: enables, IPI with NRT2.4 PMID:30356219; IPI with PHB PMID:31806676
- ZAT6: enables, IPI with HB52 PMID:22037706; IBA; IEA
- ZF2: enables, IPI with PHB PMID:22037706; IPI with PHB PMID:25533953; IPI with ALAAT2, CNX2 PMID:30356219; IPI with PHB PMID:31806676; 2 more
- ZF3: enables, IPI with NAC080 PMID:27923776; IPI with ALAAT2 PMID:30356219; IBA
- ZFHD1: enables, IPI with ARF6 PMID:30356219; IPI with TMO6 PMID:31806676; IBA
- ZFP3 (zinc finger protein 3): enables, IPI with REV PMID:22037706; IPI with PHB, REV PMID:31806676; IBA
- ZFP4: enables, IPI with PHB PMID:22037706; IPI with REV PMID:22037706; IPI with GSTF9, AT4G35160 PMID:25352272; IPI with GSTF9, AT4G35160 PMID:25533953; 2 more
- ZFP5: enables, IPI with AT3G56390 PMID:22037706; IPI with PHB, REV PMID:25533953; IPI with ARF8 PMID:30356219; IPI with PHB, REV PMID:31806676; 1 more
- ZFP6: enables, IPI with TMO6 PMID:22037706; IPI with REV PMID:22037706; IPI with CYP83B1 PMID:25352272; IPI with CYP83B1 PMID:25533953; 3 more
- ZFP7: enables, IPI with REV PMID:22037706; IPI with BCAT3, IPMI1, AOP3, BAT5 PMID:25352272; IPI with BLH3, PHB, IRX9, PGSIP1 PMID:25533953; IPI with AFB3, ARF6, AT1G64530, TOPP9 PMID:30356219; 2 more
- ZFP8: enables, IPI with REV PMID:22037706; IPI with REV PMID:31806676; IBA
- ZIM: enables, IPI with MYB59 PMID:21245844; IPI with PHB PMID:25533953; IPI with MYB65 PMID:27923776; IPI with PHB PMID:31806676; 1 more
- ZML1: enables, IPI with DET3, VND7, IRX9, IRX12 PMID:25533953; IPI with MYB65, SHR PMID:27923776; IPI with AFB2 PMID:30356219; IPI with TMO6 PMID:31806676; 1 more
- ZML2: enables, IPI with CYP83B1, MYB29, MYB76 PMID:25352272; IPI with VND7, PHB, IRX9, MYB83 PMID:25533953; IPI with MSI1 PMID:27650334; IPI with NRT1.1, AFB3, NIA1, AGL44 PMID:30356219; 2 more

Genes annotated directly: enables, IBA (427):
ABI3, ABR1, ADAP, AIL7, AL2, AL5, ALC, ANAC026, APL, ARF1, ARF10, ARF13, ARF14, ARF15, ARF16, ARF17, ARF2, ARF20, ARF21, ARF23, ARF6, ASML2, AT1G01250, AT1G02030, AT1G02210,
AT1G16640, AT1G21340, AT1G23965, AT1G23995, AT1G25550, AT1G26680, AT1G28310, AT1G33420, AT1G33760, AT1G47655, AT1G49475, AT1G50680, AT1G63040, AT1G68240, AT1G69580, AT1G71450, AT1G71520, AT1G77200, AT2G01810, AT2G03500, AT2G06020, AT2G16210, AT2G18969, AT2G20350, AT2G22750,
AT2G24340, AT2G24645, AT2G24650, AT2G24680, AT2G24681, AT2G24690, AT2G24696, AT2G24700, AT2G32310, AT2G33710, AT2G35310, AT2G41710, AT2G45120, AT3G02420, AT3G04850, AT3G06160, AT3G06220, AT3G10580, AT3G10585, AT3G10595, AT3G11100, AT3G12730, AT3G12910, AT3G12977, AT3G18960,
AT3G19070, AT3G25790, AT3G32090, AT3G46770, AT3G52440, AT3G53310, AT3G56520, AT3G57600, AT4G00870, AT4G01580, AT4G04404, AT4G13040, AT4G16430, AT4G16610, AT4G24060, AT4G26920, AT4G27900, AT4G28790, AT4G28800, AT4G28811, AT4G28815, AT4G30180, AT4G31615, AT4G31620, AT4G31630,
AT4G31640, AT4G31650, AT4G31660, AT4G31680, AT4G34400, AT4G35610, AT5G01305, AT5G01860, AT5G02460, AT5G04395, AT5G04760, AT5G05120, AT5G05550, AT5G07310, AT5G09780, AT5G18090, AT5G21960, AT5G23650, AT5G24680, AT5G25470, AT5G25475, AT5G27880, AT5G32460, AT5G39240, AT5G43410,
AT5G45580, AT5G46915, AT5G54340, AT5G54350, AT5G54360, AT5G56200, AT5G56840, AT5G56960, AT5G57720, AT5G57760, AT5G60130, AT5G60140, AT5G60142, AT5G61470, AT5G61620, AT5G65590, AT5G66980, AT5G67000, AT5G67010, ATAF2, ATDOF4.2, ATML1, ATMYC1, AXR3, BBM,
BBX12, BBX13, BBX26, BBX27, BBX28, BBX30, BBX32, BBX8, BBX9, bHLH104, bHLH11, bHLH115, BIM3, BNQ2, BNQ3, BOP1, bZIP2, BZIP25, bZIP4, BZIP53, bZIP7, BZO2H3, CPC, CPL3, CRF11,
CRF3, CRF4, DAG2, DOF4.3, DOF4.4, DOF4.5, DOF4.7, DPA4, DREB2C, EGL3, ERF110, ERF71, ESE2, ESE3, ETC1, ETC2, FEZ, FUS3, FWA, GATA10, GATA11, GATA13, GATA14, GATA2, GATA27,
GATA29, GATA6, GATA7, GIS2, GL3, GLK2, GRF4, GRF5, GRF6, GRF7, GRF8, GRF9, HAT2, HAT3, HAT9, HB-1, HB-2, HB17, HB24, HB26, HB27, HB28, HB31, HB4, HDG10,
HDG12, HDG3, HDG4, HDG7, HDG8, HDG9, HEC1, HEC2, HEC3, HOS15, HRD, HRS1, HSI2, IAA11, IAA13, IAA15, IAA18, IAA19, IAA20, IAA29, IAA32, IAA33, IAA34, IAA5, IAA8,
IND, JAG, KDR, LAF1, LATE, LEC2, LOV1, MEE45, MEE8, MIF2, MIF3, MNP, MS1, MYB0, MYB26, MYB45, MYB5, MYB66, MYB67, MYB82, MYBL2, MYC3, MYC4, MYR1, MYR2,
NAC004, NAC005, NAC006, NAC011, NAC015, NAC019, NAC025, NAC028, NAC036, NAC038, NAC042, NAC044, NAC049, NAC057, NAC060, NAC061, NAC067, NAC069, NAC070, NAC071, NAC083, NAC085, NAC086, NAC088, NAC090,
NAC094, NAC095, NAC096, NAC1, NAC100, NAI1, NF-YC12, NF-YC13, NGA1, NGA2, NGA3, NGA4, NIG1, NPH4, NST1, NTM1, NUB, ORA59, P1R1, PAP1, PAR1, PAR2, PFS2, PHB, PIF4,
PIF7, PIL1, PIL2, PIL5, PIL6, PLT2, PRE1, PRE5, PRS, RAP2.1, RAP2.11, RAP2.6, RAP2.7, RAP2.9, REM1, REM22, SHN1, SHN2, SHN3, SIG2, SIG4, SIGA, SIGE, SIGF, SMB,
SNZ, SPL1, SPL10, SPL11, SPL12, SPL13A, SPL14, SPL15, SPL3, SPL5, SPL8, SPL9, TAF2, TCL1, TCL2, TDR1, TINY2, TOE3, TRFL6, TRO, TT2, TTG2, TTR1, UNE10, UNE16,
VAL3, VDD, WOX1, WOX2, WOX5, WOX7, WOX8, WRI1, WRKY10, WRKY12, WRKY13, WRKY14, WRKY18, WRKY19, WRKY24, WRKY25, WRKY26, WRKY27, WRKY28, WRKY29, WRKY30, WRKY31, WRKY32, WRKY35, WRKY36,
WRKY39, WRKY41, WRKY43, WRKY47, WRKY50, WRKY51, WRKY53, WRKY54, WRKY56, WRKY58, WRKY59, WRKY60, WRKY61, WRKY62, WRKY64, WRKY66, WRKY67, WRKY68, WRKY71, WRKY72, WRKY74, WRKY8, WRKY9, XND1, ZF1,
ZFP1, ZFP2

Genes annotated directly: enables, IBA; IEA (8):
AT2G21235, AT2G13150, AT2G12900, AT1G51120, NAC014, AT1G49900, UNE4, AT1G09250

Genes annotated directly: enables, IEA (9):
FBH4, FBH1, MYB47, MYB95, AT1G20640, AT2G17150, AT4G35270, MYB43, FBH2

Shown not to apply (2):
- IDD14 : enables, IDA PMID:21556057
- TOC1 (CCT motif -containing response regulator protein): enables, IDA PMID:19286557

Further genes annotated to more specific terms (265):
AG, AGL102, AGL103, AGL104, AGL105, AGL12, AGL13, AGL15, AGL17, AGL19, AGL20, AGL21, AGL23, AGL24, AGL28, AGL29, AGL30, AGL31, AGL33, AGL34, AGL36, AGL38, AGL39, AGL42, AGL43,
AGL46, AGL48, AGL49, AGL50, AGL51, AGL52, AGL53, AGL55, AGL56, AGL57, AGL58, AGL59, AGL61, AGL62, AGL64, AGL65, AGL66, AGL67, AGL71, AGL72, AGL75, AGL76, AGL77, AGL78, AGL79,
AGL81, AGL82, AGL83, AGL85, AGL86, AGL87, AGL89, AGL90, AGL91, AGL92, AGL93, AGL94, AGL96, AGL97, AGL98, AGL99, AMS, AP3, AT-HSFA5, AT-HSFA7B, AT-HSFB2B, AT1G03040, AT1G05710, AT1G06170, AT1G07480,
AT1G10585, AT1G10586, AT1G12540, AT1G12890, AT1G19485, AT1G22490, AT1G27461, AT1G27660, AT1G30670, AT1G33070, AT1G42615, AT1G48150, AT1G49830, AT1G59920, AT1G59930, AT1G61660, AT1G62975, AT1G71200, AT1G72210, AT1G72350, AT1G80580, AT2G14760, AT2G20100, AT2G27980, AT2G31730,
AT2G37520, AT2G41470, AT2G43140, AT2G43500, AT2G45100, AT2G46810, AT3G05860, AT3G16160, AT3G18310, AT3G19500, AT3G20640, AT3G22100, AT3G29340, AT3G53680, AT3G59470, AT3G59580, AT3G61950, AT4G02880, AT4G05170, AT4G12750, AT4G17810, AT4G18870, AT4G20970, AT4G25400, AT4G25410,
AT4G29100, AT4G35540, AT4G36590, AT4G37435, AT4G38340, AT4G39160, AT5G07580, AT5G13660, AT5G19490, AT5G21090, AT5G26865, AT5G27810, AT5G27944, AT5G28300, AT5G35120, AT5G38620, AT5G43175, AT5G49420, AT5G51780, AT5G51790, AT5G55690, AT5G59230, AT5G59830, AT5G63080, AT5G64980,
AT5G65320, ATH1, B70, BEH1, BEH2, BEH3, BEH4, BEL1, BEL10, BES1, bHLH071, BHLH100, BHLH101, bHLH38, bHLH39, BLH1, BLH11, BLH4, BLH5, BLH8, BPC1, BPC2, bZIP23, BZIP24, BZR1,
CAL, CBF1, CCA1, CDF1, CRF9, ddf2, DEL1, DEL2, DEL3, DPA, DPB, DRNL, E2F1, E2F3, ERF12, FRS5, GOA, HSF1, HSF3, HSF4, HSFA1D, HSFA1E, HSFA3, HSFA6A, HSFA9,
HSFB3, HSFB4, HSFC1, HXK1, KNAT2, KNAT3, KNAT4, KNAT5, LBD18, LEC1, LRL2, MAF1, MAF3, MAF5, MEE12, MEE65, MYB100, MYB105, MYB110, MYB115, MYB117, MYB119, MYB25, MYB3R-5, MYB3R2,
MYB4R1, MYB64, MYB69, MYB88, NF-YB3, NF-YB4, NF-YB5, NF-YB6, NF-YB7, NF-YB8, NF-YC1, NF-YC4, NF-YC5, NF-YC7, NF-YC8, NFXL1, NFXL2, PC-MYB1, PHE1, PUR ALPHA-1, RBR1, RHD6, RPL, RSL1, RSL2,
RSL4, SEP1, SEP2, SEP3, SEP4, SHA, SHB, SRD2, STK, STM, SVP, TT16, UNE12, WHY1, YY1

GO term: transcription cis-regulatory region binding
Binding to a specific sequence of DNA that is part of a regulatory region that controls transcription of that section of the DNA. The transcribed region might be described as a gene, cistron, or operon.
Identifier: GO:0000976
Synonyms: transcription regulatory region sequence-specific DNA binding
Parent terms: is a transcription regulatory region nucleic acid binding; is a sequence-specific double-stranded DNA binding
Child terms with annotated genes: RNA polymerase II transcription regulatory region sequence-specific DNA binding (289); cis-regulatory region sequence-specific DNA binding (351); RNA polymerase III transcription regulatory region sequence-specific DNA binding (7); core promoter sequence-specific DNA binding (14); RNA polymerase I transcription regulatory region sequence-specific DNA binding (3); purine-rich negative regulatory element binding (1)
